Organism: Rattus norvegicus
Source: Gene Ontology annotations
Aspect: biological process
Evidence codes: IBA biological aspect of ancestor

Genes annotated directly (1):
- Thg1l (tRNA-histidine guanylyltransferase 1-like): involved in, IBA

Further genes annotated to more specific terms (15):
Hsd17b10 Pop1 Pop4 Pop5 Pop7 Prorp Rpp14 Rpp21 Rpp25 Rpp30 Rpp38 Rpp40 Ssb Ssbl1 Trmt10c

GO term: tRNA 5'-end processing
The process in which the 5' end of a pre-tRNA molecule is converted to that of a mature tRNA.
Identifier: GO:0099116
Synonyms: tRNA 5' processing
Parent terms: is a RNA 5'-end processing; is a tRNA processing
Child terms with annotated genes: tRNA 5'-leader removal (13); mitochondrial tRNA 5'-end processing (3)
